# positive regulation of dendritic cell cytokine production

Organism: Sus scrofa
Source: Gene Ontology annotations
Aspect: biological process
Evidence codes: IEA electronic annotation; ISS sequence or structural similarity

Any process that activates or increases the frequency, rate, or extent of dendritic cell cytokine production.

Genes annotated directly (3):
- SCIMP (SLP adaptor and CSK interacting membrane protein): involved in, IEA
- PLCG2 (phospholipase C gamma 2): involved in, IEA
- KIT (KIT proto-oncogene, receptor tyrosine kinase): involved in, ISS

Further genes annotated to more specific terms (2):
- DDX21 (DExD-box helicase 21)
- RIGI (RNA sensor RIG-I)

Identifier: GO:0002732
Synonyms: up regulation of dendritic cell cytokine production; up-regulation of dendritic cell cytokine production; upregulation of dendritic cell cytokine production
Parent terms: is a positive regulation of leukocyte mediated immunity; is a positive regulation of cytokine production involved in immune response; is a regulation of dendritic cell cytokine production
Regulates: positively regulates dendritic cell cytokine production
Child terms with annotated genes: positive regulation of myeloid dendritic cell cytokine production (2)
